Organism: Homo sapiens
Source: Harmonizome dataset GO Molecular Function Annotations 2025
Set type: molecular function
Association: gene-molecular function associations from curated gene annotations
Measurement: association by literature curation

Genes (1):
FUT8

Set: glycoprotein 6-alpha-L-fucosyltransferase activity
Catalysis of the reaction: N(4)-{N-acetyl-beta-D-glucosaminyl-(1->2)-alpha-D-mannosyl-(1->3)-[N-acetyl-beta-D-glucosaminyl-(1->2)-alpha-D-mannosyl-(1->6)]-beta-D-mannosyl-(1->4)-N-acetyl-beta-D-glucosaminyl-(1->4)-N-acetyl-beta-D-glucosaminyl}-L-asparagine + GDP-L-fucose = N(4)-{N-acetyl-beta-D-glucosaminyl-(1->2)-alpha-D-mannosyl-(1->3)-[N-acetyl-beta-D-glucosaminyl-(1->2)-alpha-D-mannosyl-(1->6)]-beta-D-mannosyl-(1->4)-N-acetyl-beta-D-glucosaminyl-(1->4)-[alpha-L-fucosyl-(1->6)]-N-acetyl-beta-D-glucosaminyl}asparagine + GDP + H(+). (Gene Ontology, GO_0008424)
Link: http://amigo.geneontology.org/amigo/term/GO:0008424
